Organism: Homo sapiens
Source: GeneSigDB
Tissue: Stomach
Study organism: Human
Platform: Custom cDNA Array
Source paper: PMID 15326474, Table2b1

Genes (11):
- ALDH1A2 (aldehyde dehydrogenase 1 family member A2)
- BTBD3 (BTB domain containing 3)
- CADPS (calcium dependent secretion activator)
- CDH8 (cadherin 8)
- DSG2 (desmoglein 2)
- EFNB3 (ephrin B3)
- EPHA4 (EPH receptor A4)
- FRAS1 (Fraser extracellular matrix complex subunit 1)
- FZD3 (frizzled class receptor 3)
- MAP1B (microtubule associated protein 1B)
- MS4A8 (membrane spanning 4-domains A8)

Signature: Stomach_Subramanian04_14genes
Table 2b. SAM for GIST mutants: Gene list with highest differential expression in KIT exon 9 mutant GISTs Input parameters for SAM analysis: imputation engine is 10 nearest neighbor imputer; data type is two class-unpaired data; data are in log scale; number of permutations is 100; RNG seed is 1234567; delta fold changes are 0.31488 (KIT exon 11)  0.36226 (KIT exon 9) and 0.25929 (PDGFRA)
